Organism: Canis lupus familiaris
Source: Gene Ontology annotations
Aspect: biological process
Evidence codes: IBA biological aspect of ancestor; IEA electronic annotation

Genes annotated directly (5):
- GAS1 (growth arrest specific 1): involved in, IBA; IEA
- LRRK2 (leucine rich repeat kinase 2): involved in, IEA
- RINT1 (RAD50 interactor 1): involved in, IEA
- SHISA5 (shisa family member 5): involved in, IEA
- YIPF5 (Yip1 domain family member 5): involved in, IBA; IEA

Further genes annotated to more specific terms (3):
SORL1, STX18, TBC1D20

GO term: regulation of ER to Golgi vesicle-mediated transport
Any process that modulates the rate, frequency, or extent of ER to Golgi vesicle-mediated transport, the directed movement of substances from the endoplasmic reticulum (ER) to the Golgi, mediated by COP II vesicles. Small COP II coated vesicles form from the ER and then fuse directly with the cis-Golgi. Larger structures are transported along microtubules to the cis-Golgi.
Identifier: GO:0060628
Parent terms: is a regulation of intracellular transport; is a regulation of vesicle-mediated transport
Regulates: regulates endoplasmic reticulum to Golgi vesicle-mediated transport
Child terms with annotated genes: positive regulation of ER to Golgi vesicle-mediated transport (3)
